frontotemporal dementia and/or amyotrophic lateral sclerosis 3
Rattus norvegicus, Alliance of Genome Resources disease annotations

An amyotrophic lateral sclerosis that has material basis in mutation in the SQSTM1 gene on chromosome 5q35.

Identifier: DOID:0110068
Synonyms: FTDALS3
Parent terms: is a genetic disease; is a Frontotemporal Dementia and/or Amyotrophic Lateral Sclerosis
Evidence codes: IEA electronic annotation

Associated genes (1):
- Sqstm1 (sequestosome 1): implicated via orthology, IEA based on SQSTM1 (Hsa)
